# modulation by host of viral process

Organism: Homo sapiens
Source: Harmonizome dataset GO Biological Process Annotations 2025
Set type: biological process
Association: gene-biological process associations from curated gene annotations
Measurement: association by literature curation

A process in which a host organism modulates the frequency, rate or extent of any of a process being mediated by a virus with which it is infected. (Gene Ontology, GO_0044788)

Genes (23):
- ZDHHC20 (zDHHC palmitoyltransferase 20)
- IFI27 (interferon alpha inducible protein 27)
- ROCK2 (Rho associated coiled-coil containing protein kinase 2)
- PAIP1 (poly(A) binding protein interacting protein 1)
- ZDHHC9 (zDHHC palmitoyltransferase 9)
- CDC42 (cell division cycle 42)
- CAV2 (caveolin 2)
- PROC (protein C, inactivator of coagulation factors Va and VIIIa)
- PTX3 (pentraxin 3)
- VPS72 (vacuolar protein sorting 72 homolog)
- NUCKS1 (nuclear casein kinase and cyclin dependent kinase substrate 1)
- ZNF502 (zinc finger protein 502)
- PIK3C2G (phosphatidylinositol-4-phosphate 3-kinase catalytic subunit type 2 gamma)
- PI4KA (phosphatidylinositol 4-kinase alpha)
- IGF2R (insulin like growth factor 2 receptor)
- PPIB (peptidylprolyl isomerase B)
- APOE (apolipoprotein E)
- EEA1 (early endosome antigen 1)
- RAB5A (RAB5A, member RAS oncogene family)
- ZDHHC8 (zDHHC palmitoyltransferase 8)
- RAB29 (RAB29, member RAS oncogene family)
- LTF (lactotransferrin)
- FASN (fatty acid synthase)

Link: http://amigo.geneontology.org/amigo/term/GO:0044788
